# Grant syndrome

Organism: Homo sapiens
Source: Enrichr library Rare Diseases GeneRIF ARCHS4 Predictions
Set type: genes associated with a disease
Resource: https://www.ncbi.nlm.nih.gov/gene/about-generif

Genes (200):
ABAT, ABI2, ABR, ACVR1B, ADCY1, ADCY5, ADGRB2, ADGRL1, ADGRL3, AFDN, AGAP1, AKAP6, AKT3, ALDH2, AMER2, ANK2, APBA1, APLP1, APP, ARHGAP21, ARHGEF10L, ARNT2, ASPNAT, ATP1A3, ATP9A,
B3GAT1, BMPR2, BRSK1, BSN, C1orf115, CACNA2D1, CACNG7, CADM2, CADM3, CADM4, CAMSAP2, CDC42BPB, CDK5R1, CELF3, CHN1, CHST1, CLASP2, CLIP2, CLIP3, CNTFR, CORO2B, CSDC2, CTIF, CTNNA2, CTNND2,
DAB2IP, DCHS1, DCLK1, DCLK2, DCTN1, DIRAS1, DKK3, DLG2, DLG4, DLGAP1, DNAAF9, DNAJB2, DNAJC6, DNM3, DOCK3, DOCK4, DPYSL3, DST, DYNC1LI2, ENC1, EPB41L1, EPB41L3, EXOC6B, FAM131B, FAM168A,
FMNL2, FRMD4A, GABARAPL1, GABBR1, GALNT17, GATM, GDI1, GNAO1, GNB1, GPRC5B, GRIN2A, GRIN2B, GTF2IP4, HS6ST1, INPP5F, KALRN, KCNA2, KCNIP2, KCNQ2, KCNQ3, KIF1A, KIF1B, KIF3C, KIF5A, LONRF2,
LRP1, LYNX1, MAOB, MAP1A, MAP2, MAP4, MAPK8IP1, MAPRE3, MAPT, MCF2L, MEGF8, MPDZ, MPPED1, MRAS, MTCL2, MTURN, NAPB, NCAM1, NCS1, NDFIP1, NDRG4, NEO1, NFASC, NLGN2, NOS1AP,
NRBP2, NRCAM, NRXN1, NRXN2, NSG2, NUAK1, NYAP1, OLFM2, PAFAH1B1, PALM, PDZD4, PHF24, PHLDB1, PIP5K1C, PLEKHG5, PLXNA4, PNMA8B, POU3F3, PPM1L, PREPL, PRRT2, PSD3, PTPRD, PTPRS, QKI,
RAB6B, RAP2A, RERE, RIMS3, ROBO1, RTN4, RUFY3, SCAMP5, SCARB2, SCD5, SCN4B, SCRN1, SDC3, SEPTIN3, SH3PXD2B, SHC2, SHC3, SLC12A5, SLC22A17, SLC8A2, SMIM10L2A, SNAP91, SNN, SORBS1, SORT1,
SPTAN1, SPTBN1, SPTBN4, STX1B, STXBP1, SULT4A1, SYT1, SYT11, TEF, TLN2, TMEM151B, TMOD2, TOM1L2, TRIM2, TSPAN9, UNC13A, WASF3, WDFY3, XPR1, YWHAG, YWHAH, ZBTB18, ZCCHC24, ZFPM2, ZNF704
